Organism: Homo sapiens
Source: Harmonizome dataset Pathway Commons Protein-Protein Interactions
Set type: interacting protein
Association: protein-protein associations from low-throughput or high-throughput protein-protein interaction data
Measurement: association by data aggregation

Genes (203):
SLC7A6, PIK3R4, MRPS2, THOC6, MED13, NRIP1, MED16, GOLGA3, ANKFY1, FIP1L1, RPL3L, PRPF31, CLASP2, MRPS22, LRRC1, NOP56, MRPS27, ACTR3, RPL29, FLG, SIPA1L2, HR, PTCD3, ATG2A, MED1,
LARP1, CTNNB1, ACTN3, MRPS15, COPG2, RPS11, RMDN3, RBM47, SMTN, RBM14, MRPL45, RPL32, HSPA8, CLCF1, PRDX4, MRPS31, HSPA6, ESR1, RRBP1, RPS25, RBM43, RPL23A, MIDEAS, CNN1, CPT1A,
RPS4Y1, FLNB, PABPC3, GNL2, RPL7, EDC4, SIN3A, DDX50, SMN2, RPS27L, RALY, PSMD1, ACTB, CWC15, WDR62, RPLP0, SSR1, CPSF6, DDX3X, LAD1, KATNAL2, SCN1A, FTSJ3, CCAR1, ACTN1,
RPS24, UBD, PRKDC, MRPL44, NUP205, GTF3C4, MRPS21, UBC, KHDRBS1, ASB2, RPL23, LRRC59, GNB3, SF3B3, GSN, ESR2, MRPS5, RPS13, EEF1A2, TRIM24, RBM10, GTF3C5, SND1, SMARCA5, RPL17,
GTPBP4, ACAD11, SYNGAP1, MYLK2, RPS18, MED17, SF3A1, SPRR1B, RPL18A, TEX10, PROSER2, MED23, RPS6, COPB2, RPL7A, MRPS9, CWC27, DDX41, RPS3, SMARCC2, NCBP1, MTA2, MED27, HCFC2, BRD8,
WDR18, CTTN, PKP3, LONP1, DDX39A, FLNC, RPF2, HP1BP3, EPB41L5, LAS1L, PABPC5, CHM, PRPH, RPS4X, AKAP9, HCFC1, BICD1, MED14, GFAP, SMC1A, PRKN, MYO3B, SRSF5, CDC5L, HTATSF1,
MYBBP1A, PREPL, PES1, NCOA3, PBRM1, FAM120A, MED4, NAT10, FMR1, CGN, TOGARAM1, H1-2, RPS7, DLGAP4, KRI1, GSPT1, RPS16, RBMXL2, RACK1, RBM25, ARPC2, PRRC2C, ANAPC5, HEATR4, MED24,
CCDC106, MED12, RPL36, LYAR, DNTTIP1, RPS26, AP2A1, SRSF2, TAF15, NBPF8, PRDX3, GOLGA4, GNL3, VIM, SERBP1, MYO1C, RTCB, GTF3C1, GIGYF1, RPL36AL, RPL13AP3, RPS9, RRP12, PELP1, CDC16,
TCOF1, PRKRA, MYL6

Gene list: PABPC1L
poly(A) binding protein, cytoplasmic 1-like.  (NCBI Entrez Gene Database, 80336)
Link: http://www.ncbi.nlm.nih.gov/gene/80336
